WAY-614707
Homo sapiens, Probes & Drugs

Targets (8):
- AMPC: biochemical pActivity 4.25
- HPGD (15-hydroxyprostaglandin dehydrogenase): biochemical pActivity 4.85
- MAPK1 (mitogen-activated protein kinase 1): biochemical pActivity 4.5
- MAPT (microtubule associated protein tau): biochemical pActivity 5.1
- MCL1 (MCL1 apoptosis regulator, BCL2 family member): biochemical pActivity 5.08
- NPC1 (NPC intracellular cholesterol transporter 1): biochemical pActivity 5.45
- RAB9A (RAB9A, member RAS oncogene family): biochemical pActivity 5.5
- RORC (RAR related orphan receptor C): biochemical pActivity 4.5
